all-trans-retinol binding
Mus musculus, Gene Ontology annotations

Binding to all-trans-retinol.

Identifier: GO:1904768
Parent terms: is a retinol binding
Aspect: molecular function
Evidence codes: IBA biological aspect of ancestor; IDA direct assay; IEA electronic annotation; IGI genetic interaction; ISO sequence orthology; ISS sequence or structural similarity

Genes annotated directly (2):
- Cyp2w1 (cytochrome P450, family 2, subfamily w, polypeptide 1): enables, ISS; IEA; ISO
- Rbp1 (retinol binding protein 1, cellular): enables, IGI with Adh1 PMID:15193143; IDA (has input all-trans-retinol) PMID:23362116; ISS; IBA; 1 more
